NMUR1 (Homo sapiens): relations recorded in curated interaction databases

NMUR1 interacts with NMS (HPRD) [PMID 15635449]; NMU (BIND/BioGRID/HPRD) [PMID 10811630, 10894543, 10899166, 15635449].